Pathway: Collagen chain trimerization
Species: Rattus norvegicus
Database: Reactome, Enrichment Map gene sets
Identifier: R-RNO-8948216.1
Note: members projected from human orthologs

Genes (32):
Col26a1, Col5a1, Col4a3, Col17a1, Col4a2, Col2a1, Col4a4, Col11a1, Col4a6, Col16a1, Col4a5, Col18a1, Col15a1, Col5a3, Col28a1, Col13a1, Col8a2, Col3a1, Col22a1, Col14a1, Col20a1, Col23a1, Col5a2, Col19a1, Col25a1,
Col1a1, Col8a1, Col1a2, Col10a1, Col11a2, Col4a1, Col7a1
